Disease: Ehlers-Danlos syndrome spondylodysplastic type 3
Species: Xenopus laevis
Database: Alliance of Genome Resources disease annotations
Description: An Ehlers-Danlos syndrome that has material basis in homozygous mutation in the zinc transporter gene SLC39A13 on chromosome 11p11 and that is characterized by short stature, hyperelastic skin and hypermobile joints, protuberant eyes with bluish sclerae, finely wrinkled palms, and characteristic radiologic features.
Identifier: DOID:0080739
Synonyms: EHLERS-DANLOS SYNDROME, SPONDYLOCHEIRODYSPLASTIC TYPE; SCD-EDS; SCDEDS; SLC39A13-RELATED CONDITION; spondylocheirodysplasia, Ehlers-Danlos syndrome-like
Parent terms: is a Ehlers-Danlos syndrome; is a osteochondrodysplasia
Evidence codes: IEA electronic annotation

Associated genes (2):
- slc39a13.L (solute carrier family 39 (zinc transporter), member 13 L homeolog): implicated via orthology, IEA based on SLC39A13 (Hsa)
- slc39a13.S (solute carrier family 39 (zinc transporter), member 13 S homeolog): implicated via orthology, IEA based on SLC39A13 (Hsa)
